# HutC iModulon

Organism: Pseudomonas putida KT2440
Source: iModulonDB, dataset precise321
Method: independent component analysis of an RNA expression compendium
Expression variance explained: 0.41%

Member genes:
- dadA-I (PP_4434): D-amino acid dehydrogenase 1 small subunit [Amino acid transport and metabolism]
- PP_4435: conserved protein of unknown function [Translation, ribosomal structure and biogenesis]
- hutG (PP_5029): N-formylglutamate deformylase [Amino acid transport and metabolism]
- hutI (PP_5030): Imidazolonepropionase [Nucleotide transport and metabolism]
- proY (PP_5031): proline (histidine) APC transporter [Amino acid transport and metabolism]
- hutH (PP_5032): Histidine ammonia-lyase [Amino acid transport and metabolism]
- hutU (PP_5033): Urocanate hydratase [Amino acid transport and metabolism]
- hutF (PP_5036): probable formiminoglutamate deiminase [Nucleotide transport and metabolism]
- dadX (PP_5269): alanine racemase, PLP-binding [Cell wall/membrane/envelope biogenesis]

Regulator: HutC
Function: Histidine metabolism
Category: Amino acid
Overlap with the known regulon: precision 67%, recall 75%
